Organism: Homo sapiens
Source: miEAA, GO Annotations indirect mature

microRNAs (184):
hsa-miR-101-3p, hsa-miR-103a-3p, hsa-miR-106a-5p, hsa-miR-106b-5p, hsa-miR-107, hsa-miR-1206, hsa-miR-1225-3p, hsa-miR-1233-3p, hsa-miR-1247-3p, hsa-miR-1257, hsa-miR-1273h-5p, hsa-miR-1298-3p, hsa-miR-1299, hsa-miR-1301-3p, hsa-miR-1303, hsa-miR-130a-3p, hsa-miR-1343-3p, hsa-miR-135b-5p, hsa-miR-136-5p, hsa-miR-144-3p, hsa-miR-145-3p, hsa-miR-148a-3p, hsa-miR-149-3p, hsa-miR-150-5p, hsa-miR-151a-3p,
hsa-miR-152-3p, hsa-miR-155-5p, hsa-miR-17-5p, hsa-miR-181a-5p, hsa-miR-181b-5p, hsa-miR-181c-5p, hsa-miR-181d-5p, hsa-miR-1827, hsa-miR-191-5p, hsa-miR-193b-5p, hsa-miR-197-3p, hsa-miR-1976, hsa-miR-198, hsa-miR-199a-5p, hsa-miR-202-5p, hsa-miR-2053, hsa-miR-20a-5p, hsa-miR-20b-5p, hsa-miR-21-5p, hsa-miR-2116-3p, hsa-miR-218-5p, hsa-miR-223-3p, hsa-miR-23a-5p, hsa-miR-23b-5p, hsa-miR-24-3p,
hsa-miR-302b-5p, hsa-miR-302d-5p, hsa-miR-30b-3p, hsa-miR-30c-1-3p, hsa-miR-30c-2-3p, hsa-miR-3125, hsa-miR-3126-3p, hsa-miR-3190-5p, hsa-miR-320b, hsa-miR-335-5p, hsa-miR-337-3p, hsa-miR-340-3p, hsa-miR-3609, hsa-miR-3611, hsa-miR-3680-3p, hsa-miR-3689a-3p, hsa-miR-3689b-3p, hsa-miR-3689c, hsa-miR-3912-5p, hsa-miR-3916, hsa-miR-3926, hsa-miR-3929, hsa-miR-3940-3p, hsa-miR-3978, hsa-miR-411-5p,
hsa-miR-425-5p, hsa-miR-4279, hsa-miR-4307, hsa-miR-4310, hsa-miR-4463, hsa-miR-4476, hsa-miR-4477a, hsa-miR-4478, hsa-miR-4499, hsa-miR-4501, hsa-miR-4504, hsa-miR-450b-5p, hsa-miR-455-3p, hsa-miR-4645-5p, hsa-miR-4659a-3p, hsa-miR-4659b-3p, hsa-miR-4673, hsa-miR-4699-3p, hsa-miR-4713-5p, hsa-miR-4716-5p, hsa-miR-4722-3p, hsa-miR-4722-5p, hsa-miR-4728-5p, hsa-miR-4778-3p, hsa-miR-4786-5p,
hsa-miR-4796-3p, hsa-miR-483-5p, hsa-miR-485-5p, hsa-miR-5047, hsa-miR-507, hsa-miR-519a-3p, hsa-miR-519b-3p, hsa-miR-519c-3p, hsa-miR-519d-3p, hsa-miR-520f-5p, hsa-miR-526b-3p, hsa-miR-526b-5p, hsa-miR-532-3p, hsa-miR-542-3p, hsa-miR-545-5p, hsa-miR-548a-3p, hsa-miR-548aa, hsa-miR-548ag, hsa-miR-548ah-5p, hsa-miR-548ai, hsa-miR-548ap-3p, hsa-miR-548ar-3p, hsa-miR-548as-3p, hsa-miR-548at-3p, hsa-miR-548ay-3p,
hsa-miR-548az-3p, hsa-miR-548ba, hsa-miR-548c-3p, hsa-miR-548e-3p, hsa-miR-548f-3p, hsa-miR-548s, hsa-miR-548t-3p, hsa-miR-557, hsa-miR-5582-3p, hsa-miR-562, hsa-miR-567, hsa-miR-5684, hsa-miR-5687, hsa-miR-5692a, hsa-miR-5697, hsa-miR-570-5p, hsa-miR-578, hsa-miR-582-5p, hsa-miR-6128, hsa-miR-618, hsa-miR-6499-3p, hsa-miR-651-5p, hsa-miR-6516-5p, hsa-miR-665, hsa-miR-6727-3p,
hsa-miR-6742-3p, hsa-miR-6747-3p, hsa-miR-6755-3p, hsa-miR-6771-3p, hsa-miR-6778-3p, hsa-miR-6779-5p, hsa-miR-6780a-5p, hsa-miR-6783-3p, hsa-miR-6785-5p, hsa-miR-6788-5p, hsa-miR-6799-5p, hsa-miR-6807-5p, hsa-miR-6808-5p, hsa-miR-6814-5p, hsa-miR-6827-3p, hsa-miR-6832-5p, hsa-miR-6852-5p, hsa-miR-6859-5p, hsa-miR-6876-5p, hsa-miR-6883-5p, hsa-miR-6884-5p, hsa-miR-6893-5p, hsa-miR-7-5p, hsa-miR-7106-5p, hsa-miR-7157-5p,
hsa-miR-8068, hsa-miR-875-3p, hsa-miR-887-5p, hsa-miR-92a-3p, hsa-miR-93-5p, hsa-miR-935, hsa-miR-939-3p, hsa-miR-940, hsa-miR-944

microRNA set: regulation of myeloid cell differentiation (GO:0045637)
